Portal Vein Thrombosis
Homo sapiens, Harmonizome dataset DisGeNET Gene-Disease Associations

A vein disease that is characterized by a blood clot that forms within the hepatic portal vein. (Human Disease Ontology, DOID_11695)

Link: https://www.disgenet.org/browser/0/1/0/C0155773
Set type: disease
Association: gene-disease associations curated from genetic association studies
Measurement: genetic association by data aggregation from genome-wide association and other genetic association studies

Genes (52):
ABL1, ACAD8, ADAM17, ADAMTS13, AFP, AKAP1, ALB, APC, ARG1, BCS1L, CALR, CDKN2A, CHI3L1, COX8A, CRP, CTNNB1, F10, F2, F2R, F3, F5, F8, FAH, GOLM1, GP6,
GPT, IGF1R, IL6, JAK2, KLK3, LPA, MET, MPL, MTHFR, MYH9, NAAA, NEK2, PC, PIGM, PROS1, PVR, RPL36, SELP, SERPINC1, SERPINE1, SH2B2, SLC17A5, SMUG1, TET2, VEGFA,
VWF, ZNF469
